Regulator: GTF3C2 (general transcription factor IIIC subunit 2)
Species: Homo sapiens
Database: RegNetwork

Targets (3):
GTF3A, GTF3C4, RB1
